Structure: epithelium of upper vagina
Species: Mus musculus
Database: Alliance of Genome Resources curated wild-type expression
Description: The epithelium of upper vagina (syn: epithelial layer of upper part of vagina) (TS:24-TS:27). The epithelial layer of the upper vagina is selectively marked by Wnt7a at E17 (absent from sinovaginal bulb epithelium) (Abler et al, 2011).
Identifier: EMAPA:29052
Parent terms: is a female lower urogenital tract epithelium; part of upper vagina; part of epithelium of vagina
Aspect: anatomical structure

Genes expressed here (59):
- Adgre1 (adhesion G protein-coupled receptor E1): (TS25, RNA in situ); (TS25, RNA in situ) PMID:21905163
- Aicda (activation-induced cytidine deaminase): (TS25, RNA in situ) PMID:23920106
- Apobec2 (apolipoprotein B mRNA editing enzyme, catalytic polypeptide 2): (TS25, RNA in situ) PMID:23920106
- Apobec3 (apolipoprotein B mRNA editing enzyme, catalytic polypeptide 3): (TS25, RNA in situ) PMID:23920106
- Axin2 (axin 2): (TS25, RNA in situ); (TS25, knock-in reporter) PMID:21936019
- Baz2a (bromodomain adjacent to zinc finger domain, 2A): (TS25, RNA in situ) PMID:21905163; (TS25, RNA in situ)
- Bmi1 (Bmi1 proto-oncogene, polycomb ring finger): (TS25, RNA in situ); (TS25, RNA in situ) PMID:21905163
- Cd24a (CD24a antigen): (TS25, RNA in situ); (TS25, RNA in situ) PMID:21905163
- Cdh1 (cadherin 1): (TS25, immunohistochemistry) PMID:21936019; (TS25, immunohistochemistry) PMID:25968320; 2 more
- Chd2 (chromodomain helicase DNA binding protein 2): (TS25, RNA in situ) PMID:23920106
- Ctnnb1 (catenin beta 1): (TS25, immunohistochemistry) PMID:21936019
- Dnmt1 (DNA methyltransferase 1): (TS26, RNA in situ); (TS25, RNA in situ) PMID:23920106; 4 more
- Dnmt3a (DNA methyltransferase 3A): (TS26, RNA in situ); (TS24, RNA in situ); 4 more
- Dnmt3b (DNA methyltransferase 3B): (TS25, RNA in situ) PMID:21905163; (TS25, RNA in situ); 4 more
- Eaf2 (ELL associated factor 2): (TS25, RNA in situ); (TS25, RNA in situ) PMID:21905163
- Elf3 (E74-like factor 3): (TS25, RNA in situ); (TS25, RNA in situ) PMID:21905163
- Esrrg (estrogen-related receptor gamma): (TS25, RNA in situ) PMID:21905163; (TS25, RNA in situ)
- Etv1 (ets variant 1): (TS25, RNA in situ); (TS25, RNA in situ) PMID:21905163
- Fgf9 (fibroblast growth factor 9): (TS25, RNA in situ) PMID:21905163; (TS25, RNA in situ)
- Gata2 (GATA binding protein 2): (TS25, RNA in situ) PMID:21905163; (TS25, RNA in situ)
- Grhl2 (grainyhead like transcription factor 2): (TS25, RNA in situ) PMID:21905163; (TS25, RNA in situ)
- Ilf3 (interleukin enhancer binding factor 3): (TS25, RNA in situ); (TS25, RNA in situ) PMID:21905163
- Itga3 (integrin alpha 3): (TS25, RNA in situ) PMID:21905163; (TS25, RNA in situ)
- Itga6 (integrin alpha 6): (TS25, RNA in situ); (TS25, RNA in situ) PMID:21905163
- Jag1 (jagged 1): (TS25, RNA in situ) PMID:21905163; (TS25, RNA in situ)
- Kdm1a (lysine (K)-specific demethylase 1A): (TS25, RNA in situ) PMID:21905163; (TS25, RNA in situ); 3 more
- Kit (Kit proto-oncogene receptor tyrosine kinase): (TS25, RNA in situ) PMID:21905163; (TS25, RNA in situ)
- Kremen1 (kringle containing transmembrane protein 1): (TS25, RNA in situ); (TS25, RNA in situ) PMID:21905163
- Krt20 (keratin 20): (TS25, RNA in situ); (TS25, RNA in situ) PMID:21905163
- Krt7 (keratin 7): (TS25, RNA in situ); (TS25, RNA in situ) PMID:21905163
- Lef1 (lymphoid enhancer binding factor 1): (TS25, RNA in situ) PMID:21905163
- Lrp5 (low density lipoprotein receptor-related protein 5): (TS25, RNA in situ) PMID:21905163; (TS25, RNA in situ)
- Lrp6 (low density lipoprotein receptor-related protein 6): (TS25, RNA in situ) PMID:21905163
- Mbd2 (methyl-CpG binding domain protein 2): (TS25, RNA in situ); (TS25, RNA in situ) PMID:23920106; 2 more
- Mbd4 (methyl-CpG binding domain protein 4): (TS25, RNA in situ) PMID:23920106
- Mif (macrophage migration inhibitory factor (glycosylation-inhibiting factor)): (TS25, RNA in situ); (TS25, RNA in situ) PMID:21905163
- Mlh1 (mutL homolog 1): (TS25, RNA in situ) PMID:23920106
- Msh2 (mutS homolog 2): (TS25, RNA in situ) PMID:23920106
- Msx1 (msh homeobox 1): (TS25, RNA in situ) PMID:21905163; (TS25, RNA in situ)
- Pelo (pelota mRNA surveillance and ribosome rescue factor): (TS25, RNA in situ) PMID:21905163; (TS25, RNA in situ)
- Pms2 (PMS1 homolog2, mismatch repair system component): (TS25, RNA in situ) PMID:23920106
- Ptk2 (PTK2 protein tyrosine kinase 2): (TS25, RNA in situ) PMID:21905163; (TS25, RNA in situ)
- Rac1 (Rac family small GTPase 1): (TS25, RNA in situ); (TS25, RNA in situ) PMID:21905163
- Rnf187 (ring finger protein 187): (TS25, RNA in situ) PMID:21905163; (TS25, RNA in situ)
- Ror2 (receptor tyrosine kinase-like orphan receptor 2): (TS25, RNA in situ); (TS25, RNA in situ) PMID:21905163
- Rspo1 (R-spondin 1): (TS25, RNA in situ)
- Sema3c (sema domain, immunoglobulin domain (Ig), short basic domain, secreted, (semaphorin) 3C): (TS25, RNA in situ)
- Smug1 (single-strand selective monofunctional uracil DNA glycosylase): (TS25, RNA in situ) PMID:23920106
- Snai3 (snail family zinc finger 3): (TS25, RNA in situ); (TS25, RNA in situ) PMID:21905163
- Tdg (thymine DNA glycosylase): (TS25, RNA in situ) PMID:23920106
- Tet1 (tet methylcytosine dioxygenase 1): (TS25, RNA in situ) PMID:23920106
- Tet2 (tet methylcytosine dioxygenase 2): (TS25, RNA in situ) PMID:23920106
- Tet3 (tet methylcytosine dioxygenase 3): (TS25, RNA in situ) PMID:23920106
- Tmprss2 (transmembrane protease, serine 2): (TS25, RNA in situ) PMID:21905163
- Ung (uracil DNA glycosylase): (TS25, RNA in situ) PMID:23920106
- Wdr77 (WD repeat domain 77): (TS25, RNA in situ) PMID:21905163; (TS25, RNA in situ)
- Wnt3a (WNT family member 3A): (TS25, RNA in situ)
- Wnt7a (WNT family member 7A): (TS25, RNA in situ) PMID:21905163; (TS25, RNA in situ)
- Wnt7b (WNT family member 7B): (TS25, RNA in situ)
